Gene list: Limited systemic sclerosis ORPHA:220407
Species: Homo sapiens
Database: Enrichr library Orphanet Augmented 2021
Set type: genes associated with a disease
Resource: http://www.orphadata.org/

Genes (101):
- MYO1F (myosin IF)
- CD48 (CD48 molecule)
- BIN2 (bridging integrator 2)
- MS4A7 (membrane spanning 4-domains A7)
- HCLS1 (hematopoietic cell-specific Lyn substrate 1)
- ITGAX (integrin subunit alpha X)
- TYROBP (transmembrane immune signaling adaptor TYROBP)
- IKZF1 (IKAROS family zinc finger 1)
- CYBB (cytochrome b-245 beta chain)
- TAGAP (T cell activation RhoGTPase activating protein)
- RGS1 (regulator of G protein signaling 1)
- GPR183 (G protein-coupled receptor 183)
- LAPTM5 (lysosomal protein transmembrane 5)
- GIMAP5 (GTPase, IMAP family member 5)
- MS4A4A (membrane spanning 4-domains A4A)
- GIMAP4 (GTPase, IMAP family member 4)
- LCP1 (lymphocyte cytosolic protein 1)
- MS4A14 (membrane spanning 4-domains A14)
- CYTH4 (cytohesin 4)
- IGHM (immunoglobulin heavy constant mu)
- NCF1B (neutrophil cytosolic factor 1B (pseudogene))
- NCF4 (neutrophil cytosolic factor 4)
- C1QA (complement C1q A chain)
- PLEK (pleckstrin)
- AOAH (acyloxyacyl hydrolase)
- CIITA (class II major histocompatibility complex transactivator)
- LY86 (lymphocyte antigen 86)
- TASL (TLR adaptor interacting with endolysosomal SLC15A4)
- ALOX5AP (arachidonate 5-lipoxygenase activating protein)
- ADA2 (adenosine deaminase 2)
- LILRB1 (leukocyte immunoglobulin like receptor B1)
- ARHGAP9 (Rho GTPase activating protein 9)
- NAPSB (napsin B aspartic peptidase (pseudogene))
- HLA-DRB1 (major histocompatibility complex, class II, DR beta 1)
- CSF2RB (colony stimulating factor 2 receptor subunit beta)
- ALOX5 (arachidonate 5-lipoxygenase)
- IGHG1 (immunoglobulin heavy constant gamma 1 (G1m marker))
- ITGAM (integrin subunit alpha M)
- IL16 (interleukin 16)
- FCER1G (Fc epsilon receptor Ig)
- JAML (junction adhesion molecule like)
- ITGAL (integrin subunit alpha L)
- PIK3R6 (phosphoinositide-3-kinase regulatory subunit 6)
- CCR5 (C-C motif chemokine receptor 5)
- AIF1 (allograft inflammatory factor 1)
- PIK3R5 (phosphoinositide-3-kinase regulatory subunit 5)
- VNN2 (vanin 2)
- IRF8 (interferon regulatory factor 8)
- CD84 (CD84 molecule)
- GIMAP8 (GTPase, IMAP family member 8)
- CCR1 (C-C motif chemokine receptor 1)
- CSF1R (colony stimulating factor 1 receptor)
- DOCK8 (dedicator of cytokinesis 8)
- CTSS (cathepsin S)
- SLA (Src like adaptor)
- FCGR2B (Fc gamma receptor IIb)
- FGD2 (FYVE, RhoGEF and PH domain containing 2)
- SPI1 (Spi-1 proto-oncogene)
- LSP1 (lymphocyte specific protein 1)
- LGALS9 (galectin 9)
- CD86 (CD86 molecule)
- CD53 (CD53 molecule)
- HAVCR2 (hepatitis A virus cellular receptor 2)
- FGL2 (fibrinogen like 2)
- RASAL3 (RAS protein activator like 3)
- CD52 (CD52 molecule)
- ITGB2 (integrin subunit beta 2)
- LYZ (lysozyme)
- NCF1 (neutrophil cytosolic factor 1)
- CD300A (CD300a molecule)
- MNDA (myeloid cell nuclear differentiation antigen)
- NCKAP1L (NCK associated protein 1 like)
- GIMAP6 (GTPase, IMAP family member 6)
- CD74 (CD74 molecule)
- SNX20 (sorting nexin 20)
- TLR7 (toll like receptor 7)
- SELL (selectin L)
- LILRB2 (leukocyte immunoglobulin like receptor B2)
- GIMAP7 (GTPase, IMAP family member 7)
- SASH3 (SAM and SH3 domain containing 3)
- PARVG (parvin gamma)
- FCGR3A (Fc gamma receptor IIIa)
- MPEG1 (macrophage expressed 1)
- PTPRC (protein tyrosine phosphatase receptor type C)
- NCF1C (neutrophil cytosolic factor 1C (pseudogene))
- FCGR2C (Fc gamma receptor IIc (gene/pseudogene))
- IL10RA (interleukin 10 receptor subunit alpha)
- LCP2 (lymphocyte cytosolic protein 2)
- FGR (FGR proto-oncogene, Src family tyrosine kinase)
- ARHGAP30 (Rho GTPase activating protein 30)
- IGKC (immunoglobulin kappa constant)
- IRAG2 (inositol 1,4,5-triphosphate receptor associated 2)
- CYTIP (cytohesin 1 interacting protein)
- WDFY4 (WDFY family member 4)
- HCK (HCK proto-oncogene, Src family tyrosine kinase)
- TMEM273 (transmembrane protein 273)
- RNASE6 (ribonuclease A family member 6)
- SLAMF1 (signaling lymphocytic activation molecule family member 1)
- DOK2 (docking protein 2)
- CCL4 (C-C motif chemokine ligand 4)
- CCL3 (C-C motif chemokine ligand 3)
